Organism: Homo sapiens
Source: ChEA3 tissue library, skin
Content: genes co-expressed with the factor in samples of this tissue

Co-expressed genes (300):
SSH3, CAPN1, SH3BP1, DAB2IP, CNOT12, CEP170B, SREBF2, ELMO3, OGDH, FURIN, OPLAH, FSCN1, AGRN, CLUH, ARRDC1, NHSL3, INTS1, SACK1H, PCSK9, FASN, LAMA5, FPGS, ST14, ADAM15, MINK1,
MARK2, DDR1, ESRRA, NELFB, PC, SEC16A, JAG2, BCL9L, SRMS, TNRC18, PCNX3, TRAF7, SCRIB, PITPNM1, KREMEN2, SLC7A5, ZNF598, NHERF1, TMEM102, CIC, PLXNB2, NDOR1, EFNB1, KLF16, CLSTN1,
LSR, TMEM250, GRK2, PLCB3, PACSIN3, EPS8L2, MAP7D1, ERF, DNAJC5, CAPN15, ITPR3, TMEM259, RABL6, RHOT2, ALDH4A1, ATXN2L, UPF1, EML3, REXO1, FZR1, BCR, ZDHHC5, DHCR7, ARAP1, RPS6KA1,
NAPRT, CARD10, EPHB4, MROH6, DDIT4, SOX15, HGS, STXBP2, PHRF1, HSF1, SERINC2, AXIN1, BCAM, GPC1, DGCR2, BAIAP2, MIGA2, SEMA4B, MIB2, ARTN, CBLC, ATXN7L3, ACSS2, ZNF865, INF2,
SPINT1, MICALL1, SEMA3F, MFN2, LRP5, EHBP1L1, ANAPC2, MVD, TTLL12, TNK2, HNRNPUL2-BSCL2, TBL3, DVL1, STRN4, FLII, CDH3, LRSAM1, LSS, RAI1, SF3A2, DGKZ, ARHGEF18, ARHGEF16, TOM1L2, VAV2,
TMEM63B, PTPRF, MICALL2, PAQR4, JUP, BTBD2, TRABD, SRC, TICAM1, SYMPK, AGAP3, SLC16A13, TBC1D2, GIPC1, DTX2, PPP1R26, EPN1, MYO18A, SBF1, PTPN23, PKP3, USP20, PWWP2B, TOLLIP, RTKN,
SFN, PPP1R16A, PLEKHG3, CIZ1, CYP2D8P, IL4R, CNKSR1, SBNO2, RPS6KA4, EFHD2, KRT5, CASKIN2, GRN, GNB2, NOTCH1, ZNF282, MYC, CORO1B, DIAPH1, NSMF, LAD1, SCAF1, GPR153, ZC3H3, AMN,
ADAM8, RXRA, SLC4A11, PIEZO1, SH3GLB2, DNM2, PPP6R1, PTPA, MID1IP1, MED25, TSKU, MPRIP, PFKL, GIT1, POLR2A, SYVN1, PLCD3, ZNF316, MTA1, SLC75A1, RANGAP1, CSNK1G2, DLST, PLXNA1, NOXA1,
MST1R, WNT10A, MTA2, RALY, MROH1, MAPKAPK2, HAS3, KCTD11, MGAT4B, KLC2, ITGB4, PML, TLE5, PNPLA2, MVK, CTD-2135J3.4, SLC27A4, PTGES2, FBRS, TRIM47, PRKD2, IRX4, UBN1, STIM1, RTN4R,
APH1A, RELA, SLC9A1, SIN3B, GREP1, ARHGEF1, LRRC8A, FOXK2, TMEM132A, ABCA7, MOGS, UBALD1, LEMD2, STK11, PLEC, CRTC2, SLC44A2, HIRA, GJB3, RP11-2C24.9, STARD3, CHTF8, PLD2, SF1, WDTC1,
ABCA2, TMEM94, TAF6L, SNX33, CCAR2, TMBIM1, SLC3A2, CITED4, SCAMP4, WDR5, TSSK6, GNA15, ZMIZ2, PTBP1, REEP4, TBC1D9B, SUN1, MED15, ARHGAP23, S100A14, LZTS2, PRICKLE3, STAT6, CELSR1, FKBP8,
DDX54, LDLR, PLCH2, CHMP1A, RNF126, RAB35, H1-10, CDC42EP1, FGFBP1, BSG, SYNGR2, NFE2L1, AP2A1, GPR107, GLTPD2, SNAPC4, SDC1, ATP13A2, ELF4, AGPAT2, PDLIM1, NEURL4, WASF2, FBXL19, ZDHHC18

Transcription factor: SREBF1 (sterol regulatory element binding transcription factor 1)
